Cell type: Macrophages, Muscle
Species: Mus musculus
Database: singleCellBase
Subtypes: Anti-inflammatory macrophages; M1 macrophages; M2 macrophages; Resident macrophage
Papers: Single-Cell Analysis of the Muscle Stem Cell Hierarchy Identifies Heterotypic Communication Signals Involved in Skeletal Muscle Regeneration | Temporal Dynamics and Heterogeneity of Cell Populations during Skeletal Muscle Regeneration
Tissue: Muscle

Markers, PMID 32160558 (1):
C1qa

Markers, PMID 32248062 (1):
Cxcl3

Markers, PMID 32248062 (1):
Cxcl3

Markers, PMID 32160558 (1):
Cd74
